# Calcineurin-regulated NFAT-dependent transcription in lymphocytes

Organism: Homo sapiens
Source: Harmonizome dataset PID Pathways
Set type: pathway
Association: protein-pathway associations from curated pathways
Measurement: association by literature curation

Genes (45):
JUNB EGR2 BATF3 PTGS2 FOSL1 ITCH IKZF1 CBLB TBX21 NFATC1 E2F1 IL2RA EGR3 CXCL8 CSF2 EGR4 IL3 SLC3A2 MAF IL4 FASLG JUN PTPRK EGR1 GATA3
FOXP3 CD40LG IL5 CDK4 IL2 DGKA NFATC3 PPARG PRKCQ IFNG FOS RNF128 TNF NFATC2 PTPN1 GBP3 CASP3 POU2F1 IRF4 CTLA4

Link: http://public.ndexbio.org/#/network/0439e9da-618f-11e5-8ac5-06603eb7f303
